Organism: Rattus norvegicus
Source: Rat Genome Database disease ontology annotations
Evidence codes: ISO sequence orthology

Genes annotated directly (1):
- Kif14 (kinesin family member 14): ISO from OMIM; ISO from ClinVar PMID:16199547

Disease: Meckel syndrome 12
A Meckel syndrome that has material basis in a compound heterozygous mutation in the KIF14 gene on chromosome 1q31.
Identifier: DOID:0061297
Synonyms: LETHAL FETAL CEREBRORENOGENITOURINARY AGENESIS/HYPOPLASIA SYNDROME; Meckel syndrome, type 12; MKS12
Parent terms: is a autosomal recessive disease; is a Meckel syndrome; is a cystic kidney disease; is a Encephalocele
